Set: BE-13
Species: Homo sapiens
Database: Harmonizome dataset COSMIC Cell Line Gene Mutation Profiles
Set type: cell line
Association: gene-cell line associations by mutation of gene in cell line
Measurement: gene mutation by data aggregation

Genes (599):
TENM2 RUSC2 PLCZ1 KRTAP4-6 ABCE1 FAM47A ZNF221 DRC2 MAPK6 ARMC3 PSMD8 CABLES1 CUX2 CSPG4 ADA2 CSMD1 SPAG17 ZNF229 SLC18A1 SYNE3 LRIF1 SPTA1 CATSPER2 PTGIS ZNF280D
PLCB3 KRT32 NME9 LRP1B THADA MAN1B1 OTOP3 BRCA2 GYS2 LUZP4 MFAP5 CASR PRR14L KIF16B IRS2 ACSF3 CSMD2 KRT15 SETD4 MKKS WDR20 DOCK11 DNAI4 UGT1A6 USH2A
KIR3DL1 ZNF543 COBLL1 KCNMA1 RUNX1 PKHD1 TJP1 FBN2 CWH43 KIF5B LRRC49 OLFML1 MMRN1 PCDHGA3 CARD6 TSC2 NAA35 PCBP2 EDNRB MACF1 PANK4 MXRA5 ZNF655 RBM4 TFAP2A
RCSD1 MUC12 ATG2A L3MBTL3 PNLIPRP1 NPVF AGR3 FAT3 TNNI3K FN1 ULK2 C1QC TUBB7P PRCP AP5Z1 WFDC12 HYDIN MAP3K15 MMP13 DYNC2H1 TRMT1L CHRNA1 SLC25A39 MAGEC1 ITIH3
TTC14 PTPRG HLA-DRB1 NOVA1 IL16 ZC3H12A OSMR ARHGAP8 PKNOX2 TOPBP1 MPDZ SPART TM4SF1 ANGPTL5 MAST2 MAFG KIRREL1 LILRB2 MBP POLR1A RBFA FAT1 MTMR1 CDC42BPB NBEAL1
KIAA1671 TMEM63A PLEKHB2 DLGAP1 HOXA11 SLC37A4 SLAMF7 ZNF257 FSHR SIRT2 OR1D5 KRTAP10-3 HGS ADGRV1 MUC17 ATP2B2 ARHGEF17 TTC12 ZRSR2P1 SYDE2 TRIM22 ARMCX2 ANO2 HMGN1 ZFHX3
GPC1 SOWAHB TRHDE RTP4 FSTL5 ZSCAN10 LATS1 NLRX1 DRAM2 ITGB4 HERC3 CCDC110 NCDN FAT4 OR10V1 MYH2 ZNF780B CSK RIPOR3 C1QTNF8 ZNF28 FMO5 ARHGEF12 GAL3ST4 AARS1
FUT6 ZMYND8 HMGB2 ARHGEF10 ZSCAN5C MED14 ADAT2 MED23 SRCIN1 WNT7B XPC CEP126 CDH18 ENPP1 ADGRL1 WRN SORCS1 ROBO1 GOLGA8A ZDBF2 SDF4 AHNAK ELAPOR1 SNX16 SLC4A4
PLA2R1 PAGE5 OR52A1 CYB5R4 SETDB1 ING3 ZNF596 MUC4 PDE1A VTN PARP14 RAD54B SPDL1 OR4K5 HSPG2 GDPD4 LRP2 DRC9 SCEL NLRP2 NRDC IFITM10 HPCAL1 FRG1 FAM13C
SYNC TLR5 EPB41L4A FZD2 IL5RA DZANK1 ABCC8 GAREM1 POLR1G OR2AG2 PRR5-ARHGAP8 TBCE SETD5 FANCM P3H1 CCNB3 CNTLN SSC5D LRRTM3 OR10G7 PIK3C3 CADPS2 TAX1BP1 FOXRED1 CATSPERT
ZNF146 RRP12 UNK TEP1 PTPRA ZSCAN1 BAHCC1 RTL9 USP26 ISM2 FRG1BP ZSWIM4 ACOT1 CSTF2T PARP12 IQCB1 TMEM61 FCGBP SLC9D1 KDM3A SAMSN1 WDR72 MMP17 MFAP3 GREB1
SYT3 MPO GBA1LP PTPN12 PEX16 FGD5 IGF2BP2 PLEC METTL9 ZBTB46 ANKHD1-EIF4EBP3 ANKRD7 ARRDC3 MYH14 INPPL1 CFAP70 FAM47C MAP3K21 ZNF419 CCDC144A RLN1 CYP2C19 HEXB RHAG ZFP28
ABHD4 MYBBP1A MPHOSPH9 IPO5 LGSN DUOX1 LDHC WDR27 PHLPP2 MSN MED4 CTTNBP2 TRIP12 SART3 IFITM3 GEMIN5 UCP3 TNFRSF1A COL21A1 LMNB1 PCDHA13 ZNF737 MROH1 PNPLA6 ITGA7
GNPAT NDST4 CLPB HELQ DEPDC5 NOS3 DOK2 RXRG SLC17A8 PLXNA2 POGLUT2 PIEZO1 CMAHP PTPRS ZNF572 FRS2 HMCN1 NRG1 SLC4A5 PCLO TNR ABCC1 LY6E CNOT3 SUPT6H
HERC2 TRIM48 HLA-C TICAM1 ATP13A5 PTCH2 DIABLO RAPGEF4 SNRPN GPR87 COQ8B GLIS3 TP53 TMEM184A CASP8AP2 SELP CAMTA2 F2R MIIP MADD IKZF4 EYS SPATA31F1 LZTS3 OTUD4
COBL TNKS2 CDK4 CCNO MYT1L CEL YBX1 PLPP3 AGBL1 PPP6R3 NCAM1 CCDC144CP SCG3 DNA2 PIH1D1 OSBPL8 TRIQK AEN DYSF HCLS1 CR1 DAAM2 CDK11B SLC1A3 RNF220
CDH6 EIF1 AFF1 WDR87 MARK1 TRIM67 KDM6A MCRS1 ZSCAN29 ITGA5 NECAP2 LRRC46 ABCB5 PSD SBNO2 COL4A6 HTATIP2 SLC33A2 TBC1D8B NES GCNT2P1 DNAH12 PDZD7 H1-5 PPFIBP2
TRPM5 ABCA13 SF3B1 CCDC144BP TAF3 NFKB1 ERAP2 ADAM28 PLA2G2D GABRA2 BCL2L12 TANGO2 SLC27A5 WSCD2 KMT2C SRCAP DNMT3A CHRNA3 MYLIP LHFPL3 PDZD4 DEFA4 NCR3LG1 CYP2A13 SYCP2
NSUN6 AP3D1 SERBP1 SLC17A3 IRX3 SOBP ACP3 CASD1 STXBP6 UBAP2L RFX7 VPS4A FBN3 MMP16 RND3 FGD2 PDE4DIP ANKHD1 SNAI3 ZZEF1 TEX15 NT5C2 PANX2 TAF1 CNGA1
TRIM6 ZNF714 GABPB2 TCN1 COL7A1 LZTS1 MRPS9 FARSA PCDHGA10 EP400 PHLDB2 XIRP2 VAV2 HACL2 ZNF662 TRIM6-TRIM34 MDM4 MUC19 GGA3 GANC ALOX15B HECW2 ZNF488 STAG2 GNA15
EHBP1L1 ABCB11 SLC6A19 RNASET2 KLF11 ZNF235 ZFR COL9A1 PPP4R3B FREM1 CUX1 COL27A1 THSD4 SYT9 VWA3B KAT14 HSPA14 PCNX2 MSLNL CETN1 AP1G1 ARFGEF3 PDIA4 RIF1 CDH20
OR6T1 MYO9B KNL1 ZIC5 ELFN2 RINL MAPK7 DEPDC7 LYST USP54 TGIF1 ZMYM5 NEURL2 ANKS6 GPR12 RGS14 NAALAD2 SLC39A14 DOCK6 STRIP1 REPS2 GP9 CPNE2 NBEA RTTN
KSR2 GRIN2A NPEPL1 PCDH7 ASIC4 TTN ZNF562 PIK3R5 ADAMTS20 GOLM2 NAV3 HK1 CLTRN MROH2B ENPP6 CBX4 CACNA1D GRAMD1A GFRA1 ZNF415 NUTM2E TPH2 MCF2 GPR50 CFAP43
TSC1 MYCN HAGH CNOT9 MEGF8 RTL1 DNAH11 INHBE NCAPH SAMD14 TFB1M DBI MACC1 ZNF879 FTH1P19 ABCC3 PLPP7 SLIT3 MFSD2A DHX33 ARHGAP28 GOLIM4 EFNA2 BTBD8
